Organism: Xenopus tropicalis
Source: Alliance of Genome Resources disease annotations
Evidence codes: IEA electronic annotation

Associated genes (1):
- hepacam (hepatic and glial cell adhesion molecule): implicated via orthology, IEA based on HEPACAM (Hsa)

Disease: megalencephalic leukoencephalopathy with subcortical cysts 2B
A megalencephalic leukoencephalopathy with subcortical cysts characterized by infantile-onset macrocephaly and mildly delayed motor development associated with white matter abnormalities that improve with age, and sometimes mental retardation that has material basis in heterozygous mutation in the HEPACAM gene on chromosome 11q24.
Identifier: DOID:0080317
Synonyms: MLC2B; remitting megalencephalic leukoencephalopathy with subcortical cysts 2B, with or without impaired intellectual development; remitting megalencephalic leukoencephalopathy with subcortical cysts 2B, with or without intellectual disability; remitting megalencephalic leukoencephalopathy with subcortical cysts 2B, with or without mental retardation
Parent terms: is a autosomal dominant disease; is a megalencephalic leukoencephalopathy with subcortical cysts; is a intellectual disability
